# cytoplasmic vesicle lumen (GO:0060205)

Organism: Mus musculus
Source: miEAA, GO Annotations indirect mature

microRNAs (4):
mmu-miR-27a-3p mmu-miR-425-5p mmu-miR-297a-5p mmu-miR-9-5p
